Organism: Homo sapiens
Source: DSigDB
Evidence: text mining of abstracts

Genes named with it (55):
- ALB (albumin): PMID 22365119, 21639725, 21120589, 24206603, 19911779, 21855304
- ASIC1 (acid sensing ion channel subunit 1): PMID 22910096, 21097028, 22595230, 24658358, 20229851
- ATP8A2 (ATPase phospholipid transporting 8A2): PMID 20036766, 21842071, 21939746, 22712534, 24967352, 23619571
- ATR (ATR checkpoint kinase): PMID 20828439, 20718068, 23032717, 23985021, 22260648, 20232849
- CDSN (corneodesmosin): PMID 22538992, 24789210, 24430057, 24149894, 22433819, 19969441
- CEACAM1 (CEA cell adhesion molecule 1): PMID 23184743, 23089479, 19671453, 20845489, 21695172, 22913306
- CEACAM3 (CEA cell adhesion molecule 3): PMID 22986986, 24332879, 20882412, 23547735, 22768391, 19446654
- CFB (complement factor B): PMID 23463170, 21997054, 22986303, 24866924, 24982984, 24920300
- CXCR1 (C-X-C motif chemokine receptor 1): PMID 21863831, 22346578, 21799990, 22914286, 20815392, 19609576
- CYCS (cytochrome c, somatic): PMID 22804837, 23366921, 22809391, 22282018, 20740531, 21854032
- CYLD (CYLD lysine 63 deubiquitinase): PMID 20097477, 20138096, 22523574, 22121579, 22166492, 23673283
- CYREN (cell cycle regulator of NHEJ): PMID 21837807, 20299734, 21321792, 22991316, 22414638, 22080091
- DNER (delta/notch like EGF repeat containing): PMID 21170573, 22297483, 24641203, 23646683, 21269768, 21854032
- DSC2 (desmocollin 2): PMID 20619331, 20223467, 24517629, 23705425, 20433159, 21375272
- DYNLL1 (dynein light chain LC8-type 1): PMID 24663698, 24664044, 22714146, 24334292, 20827465
- EREG (epiregulin): PMID 19900816, 22578551, 19860373, 21256728, 21812040, 20308531
- FGF13 (fibroblast growth factor 13): PMID 19940793, 24901928, 21132351, 24915952, 23711825
- FN1 (fibronectin 1): PMID 23584574, 21061362, 22794933, 22429785, 21557546, 21704740
- GCK (glucokinase): PMID 23515524, 20209654, 22256111, 24909098, 23365956, 23898965
- GTF2A1L (general transcription factor IIA subunit 1 like): PMID 23221349, 21495649, 21557563, 24514471, 24695793, 24182133
- HBB (hemoglobin subunit beta): PMID 20441329, 23095447, 23671516, 21161633, 23038553, 20020819
- HMGN4 (high mobility group nucleosomal binding domain 4): PMID 22026712, 21999232, 24764020, 23616264, 24434813, 24644039
- IL2 (interleukin 2): PMID 22900991, 24171505, 20143780, 20143780, 24603199, 22040005
- IL6 (interleukin 6): PMID 22515817, 20977978, 23117195, 23117195, 20165942, 20694990
- INS (insulin): PMID 22580183, 21103395, 21525639, 24324504, 22150668, 21939240
- KRIT1 (KRIT1 ankyrin repeat containing): PMID 21128433, 23218747, 20672733, 20080536, 23235921
- LDHA (lactate dehydrogenase A): PMID 22926985, 21639725, 24878115, 23593469, 24433905
- LYZ (lysozyme): PMID 22514165, 22456233, 21038872, 24377837, 24365919, 21892823
- MAS1 (MAS1 proto-oncogene, G protein-coupled receptor): PMID 23420186, 21369563, 20818801, 24863771, 24287162, 24392827
- MPO (myeloperoxidase): PMID 20417087, 23245188, 20879842, 21051526, 24188169, 22249995
- MT-ND3 (mitochondrially encoded NADH dehydrogenase 3): PMID 22505157, 22333343, 20707170, 21711673, 21711829, 24921348
- NOC2L (NOC2 like nucleolar associated transcriptional repressor): PMID 23574951, 22097839, 22007389, 20588816, 21138323, 22200124
- OPTN (optineurin): PMID 20957619, 24938428, 20820744, 20165942, 20694990, 24171505
- PMP2 (peripheral myelin protein 2): PMID 19425112, 24008034, 23788119, 22410967, 22316134, 20571685
- PNMA2 (PNMA family member 2): PMID 22466197, 21795769, 23455272, 21369165, 23481995, 24289275
- PPARG (peroxisome proliferator activated receptor gamma): PMID 24594511, 23154338, 22216136, 21843466, 24424270
- PR@: PMID 20108908, 21303146, 23872744, 22739063, 24898034
- PRSS3 (serine protease 3): PMID 24810095, 21623572, 19850465, 21379573, 24697681, 23783835
- REG3A (regenerating family member 3 alpha): PMID 22740154, 22413355, 21209534, 24696108, 20539948, 24638810
- RHO (rhodopsin): PMID 22692869, 21934864, 23424762, 22058338, 22496014, 23621021
- RUNX2 (RUNX family transcription factor 2): PMID 21743569, 23206062, 21263495, 24156043, 23449415, 20162231
- SARS2 (seryl-tRNA synthetase 2, mitochondrial): PMID 22653154, 22108002, 21480637, 23787684, 20869866, 23938720
- SLC25A16 (solute carrier family 25 member 16): PMID 20175577, 22519439, 20462592, 24697681, 21696203, 23421314
- SLC25A20 (solute carrier family 25 member 20): PMID 21127483, 24198366, 21726055, 23641873, 19926699, 20080536
- SLC7A1 (solute carrier family 7 member 1): PMID 23245188, 24188169, 24840865, 20338952, 22671024, 20713250
- SULT1A3 (sulfotransferase family 1A member 3): PMID 22487603, 21386306, 21769375, 23464169, 24304933, 22865591
- TBX1 (T-box transcription factor 1): PMID 23807413, 23083376, 20187633, 24906752, 23705425, 24079710
- TBXT (T-box transcription factor T): PMID 22966564, 22121578, 24754722, 21171647, 23991756, 23510254
- TFF2 (trefoil factor 2): PMID 21556104, 23090151, 21770414, 20471920, 23952639, 23629793
- TIA1 (TIA1 cytotoxic granule associated RNA binding protein): PMID 22109471, 20389528, 20941008, 20940749, 23736388, 24787827
- TNF (tumor necrosis factor): PMID 20977978, 20165942, 20000326, 22040005, 19688189
- TRAPPC9 (trafficking protein particle complex subunit 9): PMID 22966686, 24921475, 23743667, 22364792, 23002930, 23322571
- VCL (vinculin): PMID 22645933, 19655235, 21764441, 21695172, 22513273, 20207413
- VEGFA (vascular endothelial growth factor A): PMID 21404322, 24915952, 22948962, 21694938, 23416471, 20308108
- ZC4H2 (zinc finger C4H2-type containing): PMID 24199677, 21716413, 20940996, 23853337, 22514167, 22714426

Compound: SILICON
